GO term: regulation of extrinsic apoptotic signaling pathway
Species: Canis lupus familiaris
Database: Gene Ontology annotations
Description: Any process that modulates the frequency, rate or extent of extrinsic apoptotic signaling pathway.
Identifier: GO:2001236
Synonyms: regulation of extrinsic apoptotic signalling pathway
Parent terms: is a regulation of apoptotic signaling pathway
Regulates: regulates extrinsic apoptotic signaling pathway
Child terms with annotated genes: regulation of extrinsic apoptotic signaling pathway via death domain receptors (23); negative regulation of extrinsic apoptotic signaling pathway (40); positive regulation of extrinsic apoptotic signaling pathway (29); regulation of extrinsic apoptotic signaling pathway in absence of ligand (16)
Aspect: biological process
Evidence codes: IEA electronic annotation

Genes annotated directly (2):
- BCL2L12 (BCL2 like 12): involved in, IEA
- BCL2L14 (BCL2 like 14): involved in, IEA

Further genes annotated to more specific terms (70):
- A0A8I3QT53
- ACVR1 (activin A receptor type 1)
- AGT (angiotensinogen)
- AGTR2 (angiotensin II receptor type 2)
- AR (androgen receptor)
- ARHGEF2 (Rho/Rac guanine nucleotide exchange factor 2)
- ATF3 (activating transcription factor 3)
- BCL10 (BCL10 immune signaling adaptor)
- BID (BH3 interacting domain death agonist)
- BMP4 (bone morphogenetic protein 4)
- BRCA1 (BRCA1 DNA repair associated)
- CAV1 (caveolin 1)
- CD40LG (CD40 ligand)
- CFLAR (CASP8 and FADD like apoptosis regulator)
- CSF2 (colony stimulating factor 2)
- CYLD (CYLD lysine 63 deubiquitinase)
- DEDD2 (death effector domain containing 2)
- EYA1 (EYA transcriptional coactivator and phosphatase 1)
- EYA2 (EYA transcriptional coactivator and phosphatase 2)
- EYA3 (EYA transcriptional coactivator and phosphatase 3)
- EYA4 (EYA transcriptional coactivator and phosphatase 4)
- FADD (Fas associated via death domain)
- FAIM (Fas apoptotic inhibitory molecule)
- FAIM2 (Fas apoptotic inhibitory molecule 2)
- FASLG (Fas ligand)
- FEM1B (fem-1 homolog B)
- FGB (fibrinogen beta chain)
- FGG (fibrinogen gamma chain)
- G0S2 (G0/G1 switch 2)
- GATA1 (GATA binding protein 1)
- GDNF (glial cell derived neurotrophic factor)
- GPX1 (glutathione peroxidase 1)
- GSK3B (glycogen synthase kinase 3 beta)
- HMOX1 (heme oxygenase 1)
- HSF4 (heat shock transcription factor 4)
- HTT (huntingtin)
- IFI6 (interferon alpha inducible protein 6)
- IL1B (interleukin 1 beta)
- INHBA (inhibin subunit beta A)
- ITGAV (integrin subunit alpha V)
- LGALS3 (galectin 3)
- LTA (lymphotoxin alpha)
- LTBR (lymphotoxin beta receptor)
- MAPK7 (mitogen-activated protein kinase 7)
- MCL1 (MCL1 apoptosis regulator, BCL2 family member)
- PEA15 (proliferation and apoptosis adaptor protein 15)
- PMAIP1 (phorbol-12-myristate-13-acetate-induced protein 1)
- PPP2R1B (protein phosphatase 2 scaffold subunit Abeta)
- PYCARD (PYD and CARD domain containing)
- RELA (RELA proto-oncogene, NF-kB subunit)
- RIPK1 (receptor interacting serine/threonine kinase 1)
- RNF34 (ring finger protein 34)
- SCG2 (secretogranin II)
- SERPINE1 (serpin family E member 1)
- SFRP1 (secreted frizzled related protein 1)
- SFRP2 (secreted frizzled related protein 2)
- SIAH2 (siah E3 ubiquitin protein ligase 2)
- SP100 (SP100 nuclear antigen)
- STX4 (syntaxin 4)
- TERT (telomerase reverse transcriptase)
- THBS1 (thrombospondin 1)
- TLR4 (toll like receptor 4)
- TMBIM1 (transmembrane BAX inhibitor motif containing 1)
- TMC8 (transmembrane channel like 8)
- TNF (tumor necrosis factor)
- TNFRSF12A (TNF receptor superfamily member 12A)
- TNFSF10 (TNF superfamily member 10)
- TNFSF14 (TNF superfamily member 14)
- TRAF2 (TNF receptor associated factor 2)
- UNC5B (unc-5 netrin receptor B)
